GO term: acyl-CoA biosynthetic process
Species: Mus musculus
Database: Gene Ontology annotations
Description: The chemical reactions and pathways resulting in the formation of acyl-CoA, any derivative of coenzyme A in which the sulfhydryl group is in thiolester linkage with an acyl group.
Identifier: GO:0071616
Synonyms: acyl-CoA anabolism; acyl-CoA biosynthesis; acyl-CoA formation; acyl-CoA synthesis
Parent terms: is a acyl-CoA metabolic process; is a sulfur compound biosynthetic process; is a purine-containing compound biosynthetic process; is a nucleoside phosphate biosynthetic process
Child terms with annotated genes: acetyl-CoA biosynthetic process (16); fatty-acyl-CoA biosynthetic process (13); succinyl-CoA biosynthetic process (6); malonyl-CoA biosynthetic process (3)
Aspect: biological process
Evidence codes: IDA direct assay

Genes annotated directly (1):
- Acly (ATP citrate lyase): involved in, IDA PMID:25450640

Further genes annotated to more specific terms (34):
- Acaca (acetyl-Coenzyme A carboxylase alpha)
- Acacb (acetyl-Coenzyme A carboxylase beta)
- Acat1 (acetyl-Coenzyme A acetyltransferase 1)
- Acsl1 (acyl-CoA synthetase long-chain family member 1)
- Acsl4 (acyl-CoA synthetase long-chain family member 4)
- Acsl5 (acyl-CoA synthetase long-chain family member 5)
- Acsl6 (acyl-CoA synthetase long-chain family member 6)
- Acss1 (acyl-CoA synthetase short-chain family member 1)
- Acss2 (acyl-CoA synthetase short-chain family member 2)
- Dip2a (disco interacting protein 2 homolog A)
- Dlat (dihydrolipoamide S-acetyltransferase)
- Dld (dihydrolipoamide dehydrogenase)
- Dlst (dihydrolipoamide S-succinyltransferase)
- Elovl1 (ELOVL fatty acid elongase 1)
- Elovl3 (ELOVL fatty acid elongase 3)
- Elovl4 (ELOVL fatty acid elongase 4)
- Elovl5 (ELOVL fatty acid elongase 5)
- Elovl6 (ELOVL fatty acid elongase 6)
- Elovl7 (ELOVL fatty acid elongase 7)
- Fasn (fatty acid synthase)
- Gcdh (glutaryl-Coenzyme A dehydrogenase)
- Mcee (methylmalonyl CoA epimerase)
- Mlycd (malonyl-CoA decarboxylase)
- Mmut (methylmalonyl-Coenzyme A mutase)
- Mpc1 (mitochondrial pyruvate carrier 1)
- Mpc2 (mitochondrial pyruvate carrier 2)
- Ogdh (oxoglutarate (alpha-ketoglutarate) dehydrogenase (lipoamide))
- Pcca (propionyl-Coenzyme A carboxylase, alpha polypeptide)
- Pdha1 (pyruvate dehydrogenase E1 alpha 1)
- Pdha2 (pyruvate dehydrogenase E1 alpha 2)
- Pdhb (pyruvate dehydrogenase (lipoamide) beta)
- Pdhx (pyruvate dehydrogenase complex, component X)
- Ppcs (phosphopantothenoylcysteine synthetase)
- Vdac1 (voltage-dependent anion channel 1)
